USF3 (upstream transcription factor family member 3)
Homo sapiens, ChEA3 tissue library, skin

Content: genes co-expressed with the factor in samples of this tissue

Co-expressed genes (300):
ADGB, GOLGA2P5, TAOK1, KLHL6, ZC3H6, NFAT5, CEP126, ATXN7, ASH1L, KIAA0825, PCM1, UBN2, ALMS1, REL, NIPBL, TET2, NPIPB4, MRTFB, DICER1, TNRC6B, ANKRD12, CCDC186, RP11-274B21.1, TEX9, BPTF,
AKAP13, DCDC1, BAZ2B, SPEF2, HMBOX1, MYCBP2, CCDC30, WDFY3, B4GALNT2, MTCO3P11, DNAH11, SYNE2, KMT2C, KAT6A, ARHGAP28, BRAF, KCNB1, GRK3, UTRN, RABGAP1L, IGFL4, DNAH3, RDH16, MBD5, RALGAPA2,
FRRS1, ARHGAP32, KIF27, ACSM2A, NCOA1, AGO3, AC007875.2, ARHGEF12, CFLAR, GAB1, ANKHD1, RP11-484L7.2, FMO2, OLA1P3, SLC6A20, ECT2L, MTND4P23, SFTPB, ACOT11, ZBTB37, ARMC3, APOL4, LNPEP, MPV17L, ATP13A4,
HYDIN, BPIFB1, PLEKHS1, KMT2A, C2CD3, LAIR1, TMEM131, SPATA17, ANKRD17, RALGAPA1, AKAP9, DNAH7, PRDM2, PRRC2C, STK33, CCDC39, DNAH12, MBNL3, CTD-2554C21.2, LATS1, TTC21B, FAM47E, DNAI1, ZNF506, RP11-639F1.3,
MAML3, ZNF562, EPC1, GATAD2B, MTHFD1P1, CFAP100, CEP350, ARMC2, C12orf76, AC024560.3, EP300, RPL21P54, CAMK1D, DRC7, RPS24P14, BRD10, CFAP276, UBXN10, ANK3, FAM216B, ZBBX, KATNAL2, DRC9, CR392000.1, CFAP70,
ZFP3, LHFPL5, PLXDC2, ARL17A, VPS13D, SMAD2, MACF1, C6, DTHD1, CCDC17, CIMIP1, ELK4, SMG1, MPEG1, VWA3A, RC3H1, MED13L, CASP10, RP1, DYDC2, TMEM14EP, ALPK1, PPP1R12B, CARINH, MS4A8,
CROCC2, ALOX12P2, CFAP43, RP11-481N16.1, DNAI2, HIVEP1, AMELX, SPATS1, MTRNR2L1, CDHR3, CFAP91, SYNE1, PIK3CG, AKR1B15, KANSL1L, TRIM38, CFAP52, FBXL20, ESR2, MTRNR2L8, DNAH6, TCP11L2, MTRNR2L6, HLA-DMA, CFAP126,
CLXN, SYNRG, C6orf118, RSPH10B, ERICH3, WNK1, C2orf81, DNAH10, GOLGB1, ITPR2, ZNF264, MTRNR2L10, ELF2, UTY, XRN1, MUC16, CACNB4, BLTP1, SNTN, CAPSL, SERPINI2, SCGB1A1, MED13, KIAA1328, ACTR3C,
ZNF675, MTRNR2L3, ZNF445, WDFY2, LRRC37B, ITSN2, TOGARAM2, LPP, LRRC71, SFTPA2, TIGD1, NAIP, PALMD, TSPAN19, WDR7, TMEM232, EXPH5, MTRNR2L13, NCOA2, IRAK1BP1, CARF, CP, LRRIQ1, USP24, ZNF564,
CDKL5, LDLRAD4, C4BPB, CAPS, CFAP73, L3MBTL1, DNAH1, ELMO1, DRC3, HMGB3P7, ATXN1, NWD1, RICTOR, ZBTB20, ANKUB1, RNPC3, MUC4, VPS13A, LRRC37A2, ODAD1, ZNF460, MEGF11, TLR5, VAV3, CFAP46,
POLR1HASP, SPAG17, CFAP47, SFR1P1, SSH2, CECR7, DPY19L2P2, ENOSF1, SLC34A2, CFAP221, PEAK1, DYNLRB2, RBM33, ATOSA, AIG1P1, FPGT-TNNI3K, TEKT1, NKTR, CYP3A5, ATXN3, LRBA, DNAH2, HELZ, POC1B, AK9,
SCGB3A1, ZNF442, FAM227A, ROPN1L, NCOA3, NOTCH2NLA, BCAS3, IPCEF1, HMGB1P23, HOATZ, RP5-1092L12.2, DNAL1, IGSF6, SLC9C2, VWA3B, FOXN3, RNF152, NBPF19, HERC1, RORC, RP11-155N3.4, BMP2K, RAD17P1, FAM81B, ATF7
